Compound: dipyridamole
Species: Homo sapiens
Database: DSigDB
Evidence: ChEMBL activity

Targets (17):
- ALOX15B (arachidonate 15-lipoxygenase type B): Potency 19952.6 nM
- ATAD5 (ATPase family AAA domain containing 5): Potency 231.0 nM; Potency 461.1 nM
- ATM (ATM serine/threonine kinase): Potency 31622.8 nM
- BRCA1 (BRCA1 DNA repair associated): Potency 39810.7 nM
- CYP2C19 (cytochrome P450 family 2 subfamily C member 19): Potency 3981.1 nM; Potency 1258.9 nM; AC50 1258.93 nM
- CYP2C9 (cytochrome P450 family 2 subfamily C member 9): Potency 7943.3 nM
- CYP2D6 (cytochrome P450 family 2 subfamily D member 6 (gene/pseudogene)): AC50 10000.0 nM; Potency 10000.0 nM; Potency 12589.3 nM
- CYP3A4 (cytochrome P450 family 3 subfamily A member 4): AC50 10000.0 nM; Potency 10000.0 nM
- DRD1 (dopamine receptor D1): Potency 10000.0 nM; Potency 2909.1 nM
- EHMT2 (euchromatic histone lysine methyltransferase 2): Potency 7079.5 nM; Potency 1778.3 nM; Potency 22387.2 nM; Potency 4466.8 nM
- GMNN (geminin DNA replication inhibitor): Potency 12589.3 nM
- HSD17B10 (hydroxysteroid 17-beta dehydrogenase 10): Potency 25118.9 nM; Potency 12589.3 nM
- HSP90AA1 (heat shock protein 90 alpha family class A member 1): IC50 21068.2 nM
- HSP90AB1 (heat shock protein 90 alpha family class B member 1): IC50 21068.2 nM
- KAT2A (lysine acetyltransferase 2A): Potency 25118.9 nM
- THRB (thyroid hormone receptor beta): Potency 39810.7 nM
- TSHR (thyroid stimulating hormone receptor): Potency 31622.8 nM
